# negative regulation of neuron death

Organism: Homo sapiens
Source: Harmonizome dataset GO Biological Process Annotations 2023
Set type: biological process
Association: gene-biological process associations from curated gene annotations
Measurement: association by literature curation

Any process that stops, prevents or reduces the frequency, rate or extent of neuron death. (Gene Ontology, GO_1901215)

Genes (89):
- ATF4 (activating transcription factor 4)
- PINK1 (PTEN induced kinase 1)
- FOXB1 (forkhead box B1)
- MSH2 (mutS homolog 2)
- CD200 (CD200 molecule)
- CD200R1 (CD200 receptor 1)
- MAG (myelin associated glycoprotein)
- FZD9 (frizzled class receptor 9)
- TNFRSF1B (TNF receptor superfamily member 1B)
- IKBKG (inhibitor of nuclear factor kappa B kinase regulatory subunit gamma)
- MEF2C (myocyte enhancer factor 2C)
- SOD1 (superoxide dismutase 1)
- CDK5 (cyclin dependent kinase 5)
- PLA2G3 (phospholipase A2 group III)
- FGF20 (fibroblast growth factor 20)
- NDNF (neuron derived neurotrophic factor)
- AGAP2 (ArfGAP with GTPase domain, ankyrin repeat and PH domain 2)
- GPNMB (glycoprotein nmb)
- NGF (nerve growth factor)
- TGFB3 (transforming growth factor beta 3)
- GPRASP3 (G protein-coupled receptor associated sorting protein family member 3)
- PRKCG (protein kinase C gamma)
- F2R (coagulation factor II thrombin receptor)
- CLU (clusterin)
- PARK7 (Parkinsonism associated deglycase)
- CLN3 (CLN3 lysosomal/endosomal transmembrane protein, battenin)
- CPEB4 (cytoplasmic polyadenylation element binding protein 4)
- SORL1 (sortilin related receptor 1)
- SIX1 (SIX homeobox 1)
- EIF4G1 (eukaryotic translation initiation factor 4 gamma 1)
- NAIP (NLR family apoptosis inhibitory protein)
- CSF1 (colony stimulating factor 1)
- FOXQ1 (forkhead box Q1)
- CNTF (ciliary neurotrophic factor)
- PPT1 (palmitoyl-protein thioesterase 1)
- GBA1 (glucosylceramidase beta 1)
- CNTFR (ciliary neurotrophic factor receptor)
- VPS35 (VPS35 retromer complex component)
- IL6ST (interleukin 6 cytokine family signal transducer)
- CHGA (chromogranin A)
- MDK (midkine)
- SNX6 (sorting nexin 6)
- IL27RA (interleukin 27 receptor subunit alpha)
- MT3 (metallothionein 3)
- HTRA2 (HtrA serine peptidase 2)
- NRBP2 (nuclear receptor binding protein 2)
- PRKCI (protein kinase C iota)
- ADAM8 (ADAM metallopeptidase domain 8)
- PRKN (parkin RBR E3 ubiquitin protein ligase)
- TYRO3 (TYRO3 protein tyrosine kinase)
- PTK2B (protein tyrosine kinase 2 beta)
- BCL2 (BCL2 apoptosis regulator)
- SNCA (synuclein alpha)
- LIG4 (DNA ligase 4)
- CRLF1 (cytokine receptor like factor 1)
- CLCF1 (cardiotrophin like cytokine factor 1)
- NTRK2 (neurotrophic receptor tyrosine kinase 2)
- ISL1 (ISL LIM homeobox 1)
- VSTM2L (V-set and transmembrane domain containing 2 like)
- SEMA3E (semaphorin 3E)
- NTRK1 (neurotrophic receptor tyrosine kinase 1)
- NFATC4 (nuclear factor of activated T cells 4)
- ATP13A2 (ATPase cation transporting 13A2)
- GRN (granulin precursor)
- UNC5B (unc-5 netrin receptor B)
- PPARGC1A (PPARG coactivator 1 alpha)
- CCL2 (C-C motif chemokine ligand 2)
- PTPRZ1 (protein tyrosine phosphatase receptor type Z1)
- KIF14 (kinesin family member 14)
- SOD2 (superoxide dismutase 2)
- SET (SET nuclear proto-oncogene)
- FBXO7 (F-box protein 7)
- LGMN (legumain)
- NTF4 (neurotrophin 4)
- APOE (apolipoprotein E)
- WFS1 (wolframin ER transmembrane glycoprotein)
- RASA1 (RAS p21 protein activator 1)
- NTF3 (neurotrophin 3)
- GDNF (glial cell derived neurotrophic factor)
- POU4F1 (POU class 4 homeobox 1)
- ERBB3 (erb-b2 receptor tyrosine kinase 3)
- CITED1 (Cbp/p300 interacting transactivator with ED-rich tail 1)
- SIX4 (SIX homeobox 4)
- TOX3 (TOX high mobility group box family member 3)
- KDM2B (lysine demethylase 2B)
- RETREG1 (reticulophagy regulator 1)
- BDNF (brain derived neurotrophic factor)
- TRAF2 (TNF receptor associated factor 2)
- AKT1 (AKT serine/threonine kinase 1)

Link: http://amigo.geneontology.org/amigo/term/GO_1901215
